Organism: Homo sapiens
Source: Harmonizome dataset CCLE Cell Line Gene CNV Profiles
Set type: cell line
Association: gene-cell line associations by copy number variation of gene across cell lines
Measurement: copy number variation by microarray

High copy number (17):
- DIP2C (DIP2 acetate--CoA ligase C (putative))
- ABR (ABR activator of RhoGEF and GTPase)
- MIR4673 (microRNA 4673)
- MEIG1 (meiosis/spermiogenesis associated 1)
- GRIP1 (glutamate receptor interacting protein 1)
- APBA1 (amyloid beta precursor protein binding family A member 1)
- IGFBP6 (insulin like growth factor binding protein 6)
- PDE4D (phosphodiesterase 4D)
- SOAT2 (sterol O-acyltransferase 2)
- LOC283335
- KCTD2 (potassium channel tetramerization domain containing 2)
- TNS2 (tensin 2)
- DIPK1C (divergent protein kinase domain 1C)
- SLC16A5 (solute carrier family 16 member 5)
- LGALS9 (galectin 9)
- EIF4B (eukaryotic translation initiation factor 4B)
- SPRYD3 (SPRY domain containing 3)

Low copy number (19):
- PRIM2 (DNA primase subunit 2)
- ADGRB3 (adhesion G protein-coupled receptor B3)
- PAK1 (p21 (RAC1) activated kinase 1)
- STEAP1B (STEAP family member 1B)
- SORCS3 (sortilin related VPS10 domain containing receptor 3)
- SLC17A6 (solute carrier family 17 member 6)
- SLC35F1 (solute carrier family 35 member F1)
- FAM107B (family with sequence similarity 107 member B)
- LOC100288637 (OTU deubiquitinase 7A pseudogene)
- ARHGAP11B (Rho GTPase activating protein 11B)
- DCBLD2 (discoidin, CUB and LCCL domain containing 2)
- DISC1 (DISC1 scaffold protein)
- TSNAX-DISC1 (TSNAX-DISC1 readthrough (NMD candidate))
- SHLD2P3 (shieldin complex subunit 2 pseudogene 3)
- HNRNPA1P33 (heterogeneous nuclear ribonucleoprotein A1 pseudogene 33)
- RPTOR (regulatory associated protein of MTOR complex 1)
- NPY4R (neuropeptide Y receptor Y4)
- MIR4756 (microRNA 4756)
- NXN (nucleoredoxin)

Gene set: SIGM5
disease: leukemia, acute monocytic (Cell Line Ontology, CLO_0009016)
